SCAF1
Homo sapiens, miEAA, NPInter mature

microRNAs (14):
- hsa-miR-1321
- hsa-miR-149-3p
- hsa-miR-198
- hsa-miR-31-3p
- hsa-miR-3150a-3p
- hsa-miR-3184-5p
- hsa-miR-423-3p
- hsa-miR-491-3p
- hsa-miR-505-3p
- hsa-miR-520a-3p
- hsa-miR-525-3p
- hsa-miR-583
- hsa-miR-654-3p
- hsa-miR-92a-2-5p
